Gene set: GOBP_REGULATION_OF_RIBOSOME_BIOGENESIS
Species: Homo sapiens
Database: MSigDB 2026.2.Hs, GO biological process
Description: regulation of ribosome biogenesis
Exact source: GO:0090069

Members (10):
AFG2A, AFG2B, AIRIM, CINP, KAT2B, METTL18, NUDT16, RBM10, USP16, ZNF574
